# hsa-miR-520c-3p

Organism: Homo sapiens
Source: DIANA-TarBase v9

Targets supported by Luciferase Reporter Assay (2):
SIRT1, MTOR

Targets supported by Microarrays (254):
A4GALT, ABHD3, ABLIM3, ACADL, ACADVL, ACSL5, ACTR1B, ADAM32, AIF1, AKTIP, ALK, ANKRD29, ANLN, ANO2, APCDD1L, APOBEC3C, AR, ARL4C, ARMH1, ARMH4, ART3, ASF1B, ATF5, ATP6V1B2, BACC1,
BAHD1, BHLHE41, BLCAP, BNIP3, BNIP3L, BTN3A2, C11orf68, C1GALT1C1, C1QTNF2, C2CD2, C3orf18, C5, C7orf33, CADPS2, CATSPERD, CBY1, CCDC15, CCN3, CCS, CD79A, CDK2, CDKN2B, CHCT1, CHMP2A, CKM,
CLOCK, CMPK1, COL15A1, CPLX4, CRISP3, CRYL1, CTHRC1, CTSA, CUX1, CXCL8, CYB5R4, CYBRD1, DAD1, DAPK2, DCAF6, DLST, DMGDH, DNAAF6, DNAJC17, DRAM1, DYRK4, EGLN3, EIF2AK1, EMP3, ENO2,
ENSG00000259060, ENTREP3, ERBIN, ESCO2, EVX1, EXOC3-AS1, F2RL1, FAABTP, FAM107A, FAM50B, FAR2, FGF3, FHL1, FKBP10, FOXB1, FYCO1, FZD6, G0S2, GBP2, GIMAP5, GLCE, GSTM1, GSTM3, H2BC1, HABP4,
HIGD2A, HIVEP2, HLA-DRA, HOXD12, HSD17B2, HSD17B4, HSPA1A, IGHMBP2, IL11RA, IL32, INPP5F, ITGB1, JOSD2, KAT7, KBTBD12, KCNN4, KCTD20, KDM1B, KRT37, KRTAP5-8, LATS2, LCE1A, LCOR, LCT, LEPROT,
LIMK1, LIN52, LMOD1, LRP2, LTAP1, LURAP1, LYVE1, MAGEB4, MAGED2, MAP3K12, MAP4, MARCHF5, MAT2B, MCM7, MICA, MLC1, MN1, MRFAP1, MTNR1B, MTPN, MXI1, MYEF2, MYLK, MYOC, NDUFAF3,
NDUFS2, NEURL1B, NFIB, NIPA1, NTN4, ORAI3, P4HA1, PAF1, PASD1, PBK, PDIA3, PDIA6, PFN2, PIEZO1, PIK3CA, PLCXD3, PNLIPRP1, PNRC1, POLR2B, PON2, PPIB, PRRC1, PRRT2, PSMB8, PTMS,
PTPA, PYGM, RAB13, RAB22A, RAB32, RAI14, RBFOX1, RELA, RETSAT, RFPL2, RGS4, RGSL1, RIOK1, RNASE4, RNFT2, ROBO4, RRAS, RTN4, SAC3D1, SAMTOR, SDHA, SDHC, SEC23A, SEMA6B, SERPINE1,
SGCE, SHCBP1, SLC34A3, SLC39A6, SLC5A12, SLC9C2, SMIM14, SMPX, SNAPIN, SPOCK3, SPOP, SPRYD3, SRP54, SRSF9, STAMBP, STARD7, STARD8, STT3A, STX10, SYNC, SYTL4, TANGO6, TBC1D10C, TBC1D2, TCEAL1,
TDO2, TDRD5, TERF2IP, TEX26, THOC3, THY1, TMEM50B, TNFRSF21, TNNT1, TOMM70, TP53INP2, TSEN34, TSPAN15, TSPEAR, TVP23B, TVP23C, TWF1, UHMK1, VAMP3, VLDLR, VPS35, VSIG10L, WFDC12, WNT8B, WSB2,
ZFP91, ZFYVE21, ZNF503, ZNF827

Targets supported by Microarrays, PAR-CLIP (11):
- PDZD11 (PDZ domain containing 11)
- ADAM9 (ADAM metallopeptidase domain 9)
- ZBTB4 (zinc finger and BTB domain containing 4)
- MICB (MHC class I polypeptide-related sequence B)
- BTG1 (BTG anti-proliferation factor 1)
- DAZAP2 (DAZ associated protein 2)
- TGFBR2 (transforming growth factor beta receptor 2)
- SAR1B (secretion associated Ras related GTPase 1B)
- AREL1 (apoptosis resistant E3 ubiquitin protein ligase 1)
- GNPDA2 (glucosamine-6-phosphate deaminase 2)
- CROT (carnitine O-octanoyltransferase)

Targets supported by PAR-CLIP (220):
USP1 RRM2B AGO2 PLAGL2 CCDC6 SESN3 KIF5B DYNC1H1 JAG2 SRSF11 AGO3 FAM168B EIF5A TEX2 MATR3 TNPO3 TRAP1 MOB1A HIPK2 POLR2J NBEAL2 NUCLEOLIN APP IER3 LARS1
MCM2 SUPT16H RAPGEF2 ZBTB10 PSMC2 SLC25A38 PDGFB SSH1 NCOA7 IFI30 SLC41A1 YY1 STAG2 GLTP MET NUP205 PTTG1IP CD44 E2F1 TSC22D2 BLTP2 USP19 SPTAN1 TONSL TGFBR1
PRPF8 ENTPD6 INSIG2 WEE1 LPCAT4 FGFR1OP2 MEX3C HDLBP PCNX1 FBXW11 B3GALT6 SAT1 CLTC LDOC1 SEMA7A SLC7A1 PSMB2 GABRA2 TOB1 TNRC6A RAB12 TGFB2 TRAF3 LOC128125822 RBFOX2
BNIP2 COQ9 CHORDC1 INO80D RHOA PPP4R2 NUP153 MARK2 FAM199X SMOC1 CLDN12 AP1G1 TNFRSF10B ZNF706 EFCAB14 SP1 TTN CAND1 PAXBP1 LMNB1 CALR LAMB1 FBRS CRK LAPTM4A
MYCBP2 UBE2Q1 ZNF700 CDKN1A GOLGA7 MTF2 NPEPPS ZNF385A CPA4 CDKN1B ZFC3H1 HNRNPA2B1 PROSER1 ZNFX1 ANKRD17 ZNF518A NRBP1 DICER1 PTDSS1 RRM2 LRPPRC STK40 TAF10 NT5C1B-RDH14 PHC3
MTMR4 STK4 ESRP2 PLXND1 TMED5 HUWE1 IRS1 POLG FOXP1 WFS1 POLR2J3 NOP56 COX6A1 ERC2 FZD8 ZNF620 CSNK1G3 MACF1 INTS5 SOX11 MKI67 METTL21A GDE1 PRRC2C SH2D7
SNRNP200 MFAP3L SUZ12 GIGYF1 SAMD4B COBL YBX1 REXO1 STAG1 TCIRG1 UBAP2L NRIP1 ADGRL2 USP9X MAP4K4 GOLGA1 GARS1 GABARAP MAU2 ZHX1 ARHGAP32 EPHA2 FASTKD2 INPP5K EIF2AK2
CREB1 TNFRSF12A DNAH1 PRPF40A MLLT1 FN1 IQCE TARS1 TCERG1 TCAIM WDR82 SLC7A5 TRUB1 SRRM2 DGUOK ENSG00000270299 AURKB ATXN7L1 ATP6V1C1 CMTR2 KDELR2 SETD7 MGAT4B MAPK6 TMEM161A
SMARCAD1 SLC6A8 UBE2D3 ZNF714 DLC1 AKAP9 PPM1B EIF2D FLNB WDHD1 EXOC6B SUSD6 CERS2 MORF4L1 SLC2A1 ZNF800 TMBIM6 ZC3H12C DOCK6 PANK3
